Organism: Homo sapiens
Source: DSigDB
Evidence: kinase inhibitor profiling, Roche panel

Targets (1):
- PIM2 (Pim-2 proto-oncogene, serine/threonine kinase): Ki 3.98107 nM

Compound: Kinome_843
